patched binding
Homo sapiens, Harmonizome dataset GO Molecular Function Annotations 2025

Interacting selectively and non-covalently with the patched (ptc) protein, a receptor for hedgehog proteins. (Gene Ontology, GO_0005113)

Link: http://amigo.geneontology.org/amigo/term/GO:0005113
Set type: molecular function
Association: gene-molecular function associations from curated gene annotations
Measurement: association by literature curation

Genes (7):
- CCNB1 (cyclin B1)
- IHH (Indian hedgehog signaling molecule)
- SMOX (spermine oxidase)
- DHH (desert hedgehog signaling molecule)
- BBS1 (Bardet-Biedl syndrome 1)
- SHH (sonic hedgehog signaling molecule)
- CAV1 (caveolin 1)
